# ganglioneuroblastoma

Organism: Rattus norvegicus
Source: Rat Genome Database disease ontology annotations
Evidence codes: ISO sequence orthology

A moderately malignant neoplasm composed of primitive neuroectodermal cells dispersed in myxomatous or fibrous stroma intermixed with mature ganglion cells. It may undergo transformation into a neuroblastoma. It arises from the sympathetic trunk or less frequently from the adrenal medulla, cerebral cortex, and other locations. Cervical ganglioneuroblastomas may be associated with HORNER SYNDROME and the tumor may occasionally secrete vasoactive intestinal peptide, resulting in chronic diarrhea.

Genes annotated directly (1):
- Atrx (ATRX, chromatin remodeler): ISO from ClinVar PMID:35101336

Further genes annotated to more specific terms (2):
Alk, Phox2b

Identifier: DOID:4163
Synonyms: ganglioneuroblastomas
Parent terms: is a neuroblastoma
Child terms with annotated genes: nodular ganglioneuroblastoma (1); Hirschsprung Disease Ganglioneuroblastoma (1)
